Transcription factor: KLF4 (KLF transcription factor 4)
Species: Homo sapiens
Database: ChEA3 tissue library, brain
Content: genes co-expressed with the factor in samples of this tissue

Co-expressed genes (300):
GGTLC4P, MXD1, GGTLC1, RNF139, KRT28, RP11-214K3.5, KLF2, TMCO4, RP11-393I2.2, CTRB2, TBX18, SGCA, FAP, MYO5BP1, S100A6, EHD2, TAGLN2, SERTAD4, PDGFRB, TIMP3, NID2, HSP90AB1, XAGE1B, RPL7, EHBP1L1,
COPZ2, AFTPH, TCIRG1, SKP1, TGFBR2, FURIN, TEKTIP1, H3-3B, ENG, PLP2, NIBAN2, MVP, P4HB, CLEC3B, CAPN2, BSG, KLF4P1, SAMD11P1, DACT1, RP11-107P7.6, PIEZO1, FAM20C, LGALS1, RP11-242D8.3, IRAK1,
TNS3, TGFB1, RP11-190A12.7, DUSP1, ITM2A, CAVIN3, TOB1, LASP1, TBC1D2B, CFH, RGS9BP, IGFBP6, PPIB, LAPTM4A, CAVIN1, ITPR3, MS4A12, RRAS, SIX4, S100A16, PRKCSH, PEAR1, ARFGAP1, FOS, EFEMP2,
FXYD5, RP11-474C8.3, TMPRSS11GP, SLCO1B3, ACADVL, FBN1, GLT8D2, CREB5, FOXL1, GGTLC3, TIMP2, CTNND1, JUNB, PLD3, MYOF, COL1A2, BNIP3L, STMN1, DUOX2, CSRNP1, ANXA1, IGFBP4, SLC38A2, BHLHE40, CYBRD1,
TRIM4, ITGBL1, CHPF, USP24, COL6A2, GGT2P, ARRDC3, CLIC4, KLF6, RUSF1, SCARF2, RHOC, TIMP1, LTBP3, RP11-339B21.8, GSN, FOSB, OR6C66P, ADGRE5, IRF2BP2, CSPG4, HEY1, GRN, MYD88, XAGE1A,
AHR, ARHGEF1, PKM, LGALS3BP, CDC42EP1, LAMB1, PLXND1, PCOLCE, STXBP2, SQOR, CTSL, IGFBP7, ECM1, SMTN, RP11-834C11.12, PAPSS2, RP11-586E1.1, PRDM14, COL16A1, TAAR8, FKBP1A, FLNB, SRGN, DUXAP5, CDH2,
OR14C36, ADAMTSL1, SPSB1, RP11-807H22.5, S100A11, ADCK5, MED1, RP11-106E7.1, CD248, FOSL2, OLFML2A, PLEC, DDR2, PLOD1, DCN, SLPI, ITGA3, CTSD, DPP7, EIF4EP1, LY6E, CAPG, NDUFA13, ANXA11, MORF4L2,
SLC23A1, LOXL4, CALR, TBX1, MMRN2, ZFP36, PTP4A1, MARK2P15, ITGA5, TFE3, SGK1, LOXL1, TRAPPC1, COL1A1, KIFC3, SLC4A2, TRIB1, RHOB, COL6A3, SOX18, THBD, TPD52L2, CD109, ABHD14B, SPARC,
OGN, UBC, EML3, SERPINE2, ISY1-RAB43, GSTM2, TUBB4B, FBRS, TRIM46, BCL11A, SEC24D, SQSTM1, TLN1, GANAB, RP11-421E17.4, SEC61A1, FOXG1, TMED7, NVL, COL13A1, NHLH2, HLA-E, RP11-274B21.2, ACTN4, MMP14,
ADAM33, GNAI1, CATSPER1, CAPN1, SEMA3F, AHNAK, ZNF433, MT2A, RAVER1, QSOX1, ADAM15, NFKB2, PBXIP1, RNF123, DNAH12, COL3A1, C1QTNF1, RMND5A, PLOD2, CRAT, OMP, COL5A1, TICAM1, DPYSL2, EPAS1,
TPP1, GSDMD, CAV1, MYH9, PYGB, EPHX1, RRBP1, AP2M1, ZSWIM8, RPL7P34, IL1R1, EZR, RP13-1056D16.2, MME, ARHGDIA, CYP1B1, PLXNB2, YPEL5, CETP, HIF1A, ADRA1B, LAMB2, SUMF2, SLC25A36, GADD45B,
IL17RC, TYK2, P4HA2, ALDOA, GJD3, CD177, OGFR, PNPLA6, CLK1, CHERP, ANAPC2, TMBIM1, KDM5B, CTSZ, CD164, COL7A1, NOMO1, RP11-666A8.11, DDX5, LAMA5, TFEB, SLC22A5, S100A10, COL6A1, ARSA
